Organism: Homo sapiens
Source: miEAA, miRPathDB GO Biological process mature

microRNAs (9):
hsa-miR-133b, hsa-miR-199a-5p, hsa-miR-19a-3p, hsa-miR-2277-5p, hsa-miR-29a-3p, hsa-miR-29b-3p, hsa-miR-29c-3p, hsa-miR-4678, hsa-miR-487b-3p

microRNA set: response to calcium ion
